# Opisthotonus

Organism: Homo sapiens
Source: Human Phenotype Ontology gene annotations

Opisthotonus is defined as a dramatic abnormal posture due to spastic contraction of the extensor muscles of the neck, trunk, and lower extremities that produces a severe backward arching from neck to heel. In most cases, the trunk is elevated off the ground by a few inches. It is usually sudden in onset and can be sustained or repetitive. It can be considered a variant of decerebrate posturing involving a hyperextension of the neck, back, and limbs.

Genes with this phenotype in their diseases (68):
- AASS (aminoadipate-semialdehyde synthase): Hyperlysinemia (ORPHA:2203, occasional)
- ADSL (adenylosuccinate lyase): adenylosuccinate lyase deficiency (OMIM:103050)
- ALG11 (ALG11 alpha-1,2-mannosyltransferase): ALG11-CDG (ORPHA:280071, occasional); ALG11-congenital disorder of glycosylation (OMIM:613661, 1/2)
- ALS2 (alsin Rho guanine nucleotide exchange factor ALS2): Juvenile amyotrophic lateral sclerosis (ORPHA:300605, occasional); amyotrophic lateral sclerosis type 2, juvenile (OMIM:205100, 1/3)
- ASPA (aspartoacylase): Canavan disease (OMIM:271900)
- ASPM (assembly factor for spindle microtubules): microcephaly 5, primary, autosomal recessive (OMIM:608716, 1/1)
- ATP13A2 (ATPase cation transporting 13A2): Juvenile amyotrophic lateral sclerosis (ORPHA:300605, occasional)
- BCKDHB (branched chain keto acid dehydrogenase E1 subunit beta): maple syrup urine disease type 1B (OMIM:620698, 1/1)
- CARS2 (cysteinyl-tRNA synthetase 2, mitochondrial): combined oxidative phosphorylation defect type 27 (OMIM:616672, 1/1)
- CLPB (ClpB family mitochondrial disaggregase): 3-methylglutaconic aciduria-neonatal cataract-neurologic involvement-congenital neutropenia syndrome (ORPHA:445038, frequent); 3-methylglutaconic aciduria, type VIIB (OMIM:616271, 1/5)
- CRLF1 (cytokine receptor like factor 1): Cold-induced sweating syndrome 1 (OMIM:272430)
- CYB5R3 (cytochrome b5 reductase 3): methemoglobinemia due to deficiency of methemoglobin reductase (OMIM:250800)
- DBT (dihydrolipoamide branched chain transacylase E2): maple syrup urine disease type 2 (OMIM:620699, 1/1)
- DNM1 (dynamin 1): developmental and epileptic encephalopathy, 31B (OMIM:620352, 1/2)
- DTYMK (deoxythymidylate kinase): neurodegeneration, childhood-onset, with progressive microcephaly (OMIM:619847, 1/2)
- ERLIN1 (ER lipid raft associated 1): Juvenile amyotrophic lateral sclerosis (ORPHA:300605, occasional)
- EXTL3 (exostosin like glycosyltransferase 3): Skeletal dysplasia-T-cell immunodeficiency-developmental delay syndrome (ORPHA:508533, occasional); immunoskeletal dysplasia with neurodevelopmental abnormalities (OMIM:617425, 1/3)
- FUS (FUS DNA/RNA binding protein): Juvenile amyotrophic lateral sclerosis (ORPHA:300605, occasional)
- GALC (galactosylceramidase): Infantile Krabbe disease (ORPHA:206436, occasional)
- GBA1 (glucosylceramidase beta 1): Fetal Gaucher disease (ORPHA:85212, occasional); Gaucher disease perinatal lethal (OMIM:608013); Gaucher disease type 2 (ORPHA:77260, frequent)
- GCDH (glutaryl-CoA dehydrogenase): glutaryl-CoA dehydrogenase deficiency (OMIM:231670)
- GLYCTK (glycerate kinase): D-glyceric aciduria (OMIM:220120, 1/1)
- GNE (glucosamine (UDP-N-acetyl)-2-epimerase/N-acetylmannosamine kinase): Juvenile amyotrophic lateral sclerosis (ORPHA:300605, occasional)
- GRIK2 (glutamate ionotropic receptor kainate type subunit 2): neurodevelopmental disorder with impaired language and ataxia and with or without seizures (OMIM:619580, 1/11)
- GRIN1 (glutamate ionotropic receptor NMDA type subunit 1): developmental and epileptic encephalopathy 101 (OMIM:619814, 1/2)
- HPRT1 (hypoxanthine phosphoribosyltransferase 1): Lesch-Nyhan syndrome (OMIM:300322)
- INPP4A (inositol polyphosphate-4-phosphatase type I A): neurodevelopmental disorder with growth impairment, quadriparesis, and poor or absent speech (OMIM:621354, 1/1)
- ITPR1 (inositol 1,4,5-trisphosphate receptor type 1): spinocerebellar ataxia type 29 (OMIM:117360, 1/1)
- KCNC2 (potassium voltage-gated channel subfamily C member 2): developmental and epileptic encephalopathy 103 (OMIM:619913, 1/1)
- KCNJ6 (potassium inwardly rectifying channel subfamily J member 6): Keppen-Lubinsky syndrome (ORPHA:435628, frequent); Keppen-Lubinsky syndrome (OMIM:614098, 1/3)
- MCCC1 (methylcrotonyl-CoA carboxylase subunit 1): 3-methylcrotonyl-CoA carboxylase 1 deficiency (OMIM:210200)
- MCCC2 (methylcrotonyl-CoA carboxylase subunit 2): 3-methylcrotonyl-CoA carboxylase 2 deficiency (OMIM:210210)
- MOCS1 (molybdenum cofactor synthesis 1): sulfite oxidase deficiency due to molybdenum cofactor deficiency type A (OMIM:252150)
- MOCS2 (molybdenum cofactor synthesis 2): sulfite oxidase deficiency due to molybdenum cofactor deficiency type B1 (OMIM:252160, 1/1)
- NDE1 (nudE neurodevelopment protein 1): Hydranencephaly (ORPHA:2177, frequent)
- NDUFA8 (NADH:ubiquinone oxidoreductase subunit A8): mitochondrial complex I deficiency, nuclear type 37 (OMIM:619272, 1/1)
- NFU1 (NFU1 iron-sulfur cluster scaffold): multiple mitochondrial dysfunctions syndrome 1 (OMIM:605711, 1/1)
- OPA1 (OPA1 mitochondrial dynamin like GTPase): mitochondrial DNA depletion syndrome 14B (cardioencephalomyopathic type) (OMIM:616896, 2/2)
- PAFAH1B1 (platelet activating factor acetylhydrolase 1b regulatory subunit 1): Lissencephaly due to LIS1 mutation (ORPHA:95232, occasional)
- PANK2 (pantothenate kinase 2): Classic pantothenate kinase-associated neurodegeneration (ORPHA:216866, occasional)
- PI4K2A (phosphatidylinositol 4-kinase type 2 alpha): neurodevelopmental disorder with hyperkinetic movements, seizures, and structural brain abnormalities (OMIM:620732, 2/4)
- PIGA (phosphatidylinositol glycan anchor biosynthesis class A): multiple congenital anomalies-hypotonia-seizures syndrome 2 (OMIM:300868, 2/2)
- PLCB4 (phospholipase C beta 4): auriculocondylar syndrome 2B (OMIM:620458, 1/1)
- POU3F3 (POU class 3 homeobox 3): snijders blok-fisher syndrome (OMIM:618604, 1/19)
- PSAP (prosaposin): Infantile Krabbe disease (ORPHA:206436, occasional)
- PTS (6-pyruvoyltetrahydropterin synthase): 6-pyruvoyl-tetrahydropterin synthase deficiency (ORPHA:13, frequent)
- SETBP1 (SET binding protein 1): Schinzel-Giedion midface retraction syndrome (OMIM:269150)
- SIGMAR1 (sigma receptor chaperone 1): Juvenile amyotrophic lateral sclerosis (ORPHA:300605, occasional)
- SLC19A3 (solute carrier family 19 member 3): biotin-responsive basal ganglia disease (OMIM:607483, 3/10)
- SLC39A14 (solute carrier family 39 member 14): hypermanganesemia with dystonia 2 (OMIM:617013, 1/9)
- SORD (sorbitol dehydrogenase): Juvenile amyotrophic lateral sclerosis (ORPHA:300605, occasional)
- SPG11 (SPG11 vesicle trafficking associated, spatacsin): Juvenile amyotrophic lateral sclerosis (ORPHA:300605, occasional)
- SPTLC1 (serine palmitoyltransferase long chain base subunit 1): Juvenile amyotrophic lateral sclerosis (ORPHA:300605, occasional)
- SPTLC2 (serine palmitoyltransferase long chain base subunit 2): Juvenile amyotrophic lateral sclerosis (ORPHA:300605, occasional)
- SV2A (synaptic vesicle glycoprotein 2A): developmental and epileptic encephalopathy 113 (OMIM:620772, 1/2)
- SYNE1 (spectrin repeat containing nuclear envelope protein 1): Juvenile amyotrophic lateral sclerosis (ORPHA:300605, occasional)
- TARDBP (TAR DNA binding protein): Juvenile amyotrophic lateral sclerosis (ORPHA:300605, occasional)
- TNR (tenascin R): neurodevelopmental disorder, nonprogressive, with spasticity and transient opisthotonus (OMIM:619653, 6/12)
- TOE1 (target of EGR1, exonuclease): pontocerebellar hypoplasia type 7 (OMIM:614969, 1/5)
- TRMT2B (tRNA methyltransferase 2B): Juvenile amyotrophic lateral sclerosis (ORPHA:300605, occasional)
- TSEN2 (tRNA splicing endonuclease subunit 2): pontocerebellar hypoplasia type 2B (OMIM:612389, 1/1)
- TSEN54 (tRNA splicing endonuclease subunit 54): pontocerebellar hypoplasia type 2A (OMIM:277470)
- TUFM (Tu translation elongation factor, mitochondrial): combined oxidative phosphorylation defect type 4 (OMIM:610678)
- UBQLN2 (ubiquilin 2): Juvenile amyotrophic lateral sclerosis (ORPHA:300605, occasional)
- UFC1 (ubiquitin-fold modifier conjugating enzyme 1): neurodevelopmental disorder with spasticity and poor growth (OMIM:618076, 1/8)
- UGDH (UDP-glucose 6-dehydrogenase): developmental and epileptic encephalopathy, 84 (OMIM:618792, 2/30)
- VPS50 (VPS50 subunit of EARP/GARPII complex): neurodevelopmental disorder with microcephaly, seizures, and neonatal cholestasis (OMIM:619685, 2/2)
- VPS53 (VPS53 subunit of GARP complex): pontocerebellar hypoplasia type 2E (OMIM:615851, 10/10)

Identifier: HP:0002179
Synonyms: Arc de cercle; Opisthotonos
Parent terms: is a Spasticity
